positive regulation of transcription by RNA polymerase I
Caenorhabditis elegans, Gene Ontology annotations

Any process that activates or increases the frequency, rate or extent of transcription mediated by RNA polymerase I.

Identifier: GO:0045943
Synonyms: positive regulation of transcription from Pol I promoter; positive regulation of transcription from RNA polymerase I promoter; up regulation of transcription from RNA polymerase I promoter; up-regulation of transcription from RNA polymerase I promoter; upregulation of transcription from RNA polymerase I promoter
Parent terms: is a regulation of transcription by RNA polymerase I; is a positive regulation of DNA-templated transcription
Regulates: positively regulates transcription by RNA polymerase I
Child terms with annotated genes: positive regulation of transcription of nucleolar large rRNA by RNA polymerase I (2)
Aspect: biological process
Evidence codes: IBA biological aspect of ancestor; IEA electronic annotation

Genes annotated directly (4):
- F49D11.10 (WD_REPEATS_REGION domain-containing protein): involved in, IEA; IBA
- toe-1 (HEAT repeat-containing protein 1 homolog): involved in, IBA
- Y23H5B.5 (U3 small nucleolar RNA-associated protein 15 homolog): involved in, IBA
- let-355 (RNA helicase): involved in, IBA

Further genes annotated to more specific terms (2):
pwp-1, Y32H12A.8
